Basal labyrinth
Homo sapiens, Enrichr library Jensen COMPARTMENTS

Set type: proteins located in a subcellular compartment
Resource: http://compartments.jensenlab.org/

Genes (18):
TRIM33, LAP3, DPP7, ENPEP, XK, ANK2, TBK1, AVP, KRT14, PCLO, CTSB, CLDN2, CTSC, AQP1, DMD, DPP4, ANPEP, UTRN
